integrin alphaIIb-beta3 complex
Canis lupus familiaris, Gene Ontology annotations

An integrin complex that comprises one alphaIIb subunit and one beta3 subunit.

Identifier: GO:0070442
Synonyms: alphaIIb-beta3 integrin complex
Parent terms: is a integrin complex
Aspect: cellular component
Evidence codes: IBA biological aspect of ancestor; IEA electronic annotation

Genes annotated directly (1):
- ITGA2B (integrin subunit alpha 2b): part of, IBA; IEA
